# IRIDA syndrome

Organism: Homo sapiens
Source: Orphanet rare diseases and associated genes

IRIDA (Iron-refractory iron deficiency anemia) syndrome is a rare autosomal recessive iron metabolism disorder characterized by iron deficiency anemia (hypochromic, microcytic) that is often unresponsive to oral iron intake and partially responsive to parenteral iron treatment.

Associated genes (1):
- TMPRSS6 (transmembrane serine protease 6): disease-causing germline mutation(s) (loss of function), PMID:19357398 PMID:20232450 PMID:25252070

Identifier: ORPHA:209981
Parent terms: is a Constitutional anemia due to iron metabolism disorder
